Axon collateral
Homo sapiens, Enrichr library Jensen COMPARTMENTS

Set type: proteins located in a subcellular compartment
Resource: http://compartments.jensenlab.org/

Genes (124):
CA13, OPN1LW, SLC17A5, MALAT1, SLIT2, TACR3, REG1A, PLXNA4, IGLL5, BDNF, NUCB2, TACR1, RTN4RL1, SYP, BCS1L, ADAMTS2, ADCY8, LHB, CHM, GRM7, COX5A, HTR1B, CARTPT, AKAP12, NPY,
PRLHR, EFNA5, ARPP21, NTF3, NPFF, SLC17A8, SST, SPG7, CASTOR3P, SEMA3F, SPINK4, SAMHD1, HTR2C, VAMP1, FKBP5, CCK, TACR2, RTN4RL2, PLXNA3, SLIT1, GFRA1, SLC17A7, TET1, XK, SLC18A1,
PVALB, TH, NRP2, FZD1, GPHN, NTRK3, NPTXR, STATH, PENK, TRIT1, GRM1, PPP1R3B, ADCY1, SYT3, CSPG5, CALB1, CDK20, PROX1, CHAT, GYPE, NPS, SDF4, MARCHF7, NTS, KIF2A,
DCPS, RYK, VIP, PDYN, OMG, ROBO2, GRM3, SLC6A13, DRD2, GAD1, NTRK2, TRPC7, REXO2, ANOS1, SLIT3, RTN4, RPL26, PTN, NRTN, SLC17A6, SLC18A3, SLC6A11, GRM8, GRM4, PPP1R3C,
L1CAM, OXT, FTL, SEC14L2, PRLH, RARS1, AVP, HCRT, SH3GL1, KIFC3, CALB2, KCNC3, CAPNS1, NGF, TAC1, GRM5, CA3, PHLPP1, GAP43, OPN4, STH, EPHA5, ADAMTS1, LAMA3
